# PMC6480114 F1

Organism: Homo sapiens
Source: Enrichr library PFOCR Pathways 2023
Set type: genes read from a pathway figure of a published paper
Resource: https://pfocr.wikipathways.org/

Genes (13):
- YAP1 (Yes1 associated transcriptional regulator)
- ARHGAP20 (Rho GTPase activating protein 20)
- CCN2 (cellular communication network factor 2)
- TAFAZZIN (tafazzin, phospholipid-lysophospholipid transacylase)
- AMOT (angiomotin)
- LATS2 (large tumor suppressor kinase 2)
- LATS1 (large tumor suppressor kinase 1)
- MYC (MYC proto-oncogene, bHLH transcription factor)
- RASAL2 (RAS protein activator like 2)
- MST1 (macrophage stimulating 1)
- GC (GC vitamin D binding protein)
- CDH1 (cadherin 1)
- SRC (SRC proto-oncogene, non-receptor tyrosine kinase)

Study: PMC6480114
